Relations of Homo sapiens CRACR2B in curated interaction databases, through Pathway Commons

CRACR2B interacts with APP (BioGRID) [PMID 21832049]; BAG3 (BioGRID) [PMID 23824909]; BRPF3 (BioGRID) [PMID 31753913]; CA13 (IntAct/BioGRID) [PMID 32296183]; CARD19 (IntAct/BioGRID) [PMID 26186194, 28514442, 33961781]; CCDC187 (BioGRID) [PMID 32296183]; CFTR (IntAct) [PMID 35156780]; DDX39A (BioGRID) [PMID 32393512]; DNAAF4 (BioGRID) [PMID 26871637]; GHITM (BioGRID) [PMID 26186194]; IDH1 (IntAct/BioGRID) [PMID 27229929]; IL36RN (IntAct/BioGRID) [PMID 32296183]; LNX1 (IntAct/BioGRID) [PMID 32296183]; PSMB3 (IntAct/BioGRID) [PMID 32296183]; RIN1 (IntAct/BioGRID) [PMID 32296183]; TCEANC (IntAct/BioGRID) [PMID 25416956, 32296183]; TIMM29 (IntAct/BioGRID) [PMID 28514442, 33961781]; TSGA10IP (IntAct/BioGRID) [PMID 32296183]; TSHZ2 (IntAct/BioGRID) [PMID 32296183]; TXN2 (IntAct/BioGRID) [PMID 32296183]; USP2 (IntAct/BioGRID) [PMID 32296183]; ZBTB25 (IntAct/BioGRID) [PMID 32296183].